Organism: Homo sapiens
Source: Harmonizome dataset GeneRIF Biological Term Annotations
Set type: biological term
Association: gene-biological term associations from literature-supported statements describing functions of genes
Measurement: association by literature curation

Genes (31):
GYPA, CSF2, CYP2C9, NQO1, BSG, TP53, MPO, ERCC2, MUTYH, CDKN2A, EPHX1, UGT1A6, CYP1A1, OGG1, CYP2D6, NOTCH1, GSTM1, XRCC1, ERCC1, MDM2, WRN, GADD45A, CDKN1A, VEGFA, ABCB1,
ALOX5, NUDT1, XRCC3, ERCC3, GSTT1, VCAM1

Set: benzene
A six-carbon aromatic annulene in which each carbon atom donates one of its two 2p electrons into a delocalised pi system. A toxic, flammable liquid byproduct of coal distillation, it is used as an industrial solvent. Benzene is a carcinogen that also damages bone marrow and the central nervous system. (Chemical Entities of Biological Interest Ontology, CHEBI_16716)
